Phenotype: Minimal change glomerulonephritis
Species: Homo sapiens
Database: Human Phenotype Ontology gene annotations
Description: The presence of minimal changes visible by light microscopy but flattened and fused podocyte foot processes on electron microscopy in a person with nephrotic range proteinuria.
Identifier: HP:0012579
Synonyms: Minimal change disease; Minimal change nephropathy
Parent terms: is a Glomerulonephritis

Genes with this phenotype in their diseases (40):
- NUP205 (nucleoporin 205): Hereditary steroid-resistant nephrotic syndrome (ORPHA:656, occasional)
- TRPC6 (transient receptor potential cation channel subfamily C member 6): Hereditary steroid-resistant nephrotic syndrome (ORPHA:656, occasional)
- NPHS2 (NPHS2 stomatin family member, podocin): Hereditary steroid-resistant nephrotic syndrome (ORPHA:656, occasional)
- NUP93 (nucleoporin 93): Hereditary steroid-resistant nephrotic syndrome (ORPHA:656, occasional)
- CD2AP (CD2 associated protein): Hereditary steroid-resistant nephrotic syndrome (ORPHA:656, occasional)
- LMX1B (LIM homeobox transcription factor 1 beta): Salcedo Syndrome (OMIM:256020, 2/8)
- GAPVD1 (GTPase activating protein and VPS9 domains 1): Hereditary steroid-resistant nephrotic syndrome (ORPHA:656, occasional)
- NUP133 (nucleoporin 133): Hereditary steroid-resistant nephrotic syndrome (ORPHA:656, occasional)
- KIRREL1 (kirre like nephrin family adhesion molecule 1): nephrotic syndrome, type 23 (OMIM:619201, 1/2)
- SMARCAL1 (SNF2 related chromatin remodeling annealing helicase 1): Schimke immuno-osseous dysplasia (ORPHA:1830, occasional)
- TBC1D8B (TBC1 domain family member 8B): Hereditary steroid-resistant nephrotic syndrome (ORPHA:656, occasional)
- NPHS1 (NPHS1 adhesion molecule, nephrin): Hereditary steroid-resistant nephrotic syndrome (ORPHA:656, occasional)
- ARPC5 (actin related protein 2/3 complex subunit 5): immunodeficiency 113 with autoimmunity and autoinflammation (OMIM:620565, 1/2)
- PAX2 (paired box 2): Hereditary steroid-resistant nephrotic syndrome (ORPHA:656, occasional)
- ZAP70 (zeta chain of T cell receptor associated protein kinase 70): autoimmune disease, multisystem, infantile-onset, 2 (OMIM:617006, 1/2)
- LAGE3 (L antigen family member 3): Galloway-Mowat syndrome 2, X-linked (OMIM:301006, 1/3)
- ACTN4 (actinin alpha 4): Hereditary steroid-resistant nephrotic syndrome (ORPHA:656, occasional)
- COL4A3 (collagen type IV alpha 3 chain): Hereditary steroid-resistant nephrotic syndrome (ORPHA:656, occasional)
- ANKFY1 (ankyrin repeat and FYVE domain containing 1): Hereditary steroid-resistant nephrotic syndrome (ORPHA:656, occasional)
- PTPRO (protein tyrosine phosphatase receptor type O): nephrotic syndrome, type 6 (OMIM:614196, 1/2); Hereditary steroid-resistant nephrotic syndrome (ORPHA:656, occasional)
- MAGI2 (membrane associated guanylate kinase, WW and PDZ domain containing 2): nephrotic syndrome 15 (OMIM:617609, 1/3); Hereditary steroid-resistant nephrotic syndrome (ORPHA:656, occasional)
- KANK2 (KN motif and ankyrin repeat domains 2): nephrotic syndrome 16 (OMIM:617783, 3/3); Hereditary steroid-resistant nephrotic syndrome (ORPHA:656, occasional)
- AVIL (advillin): Hereditary steroid-resistant nephrotic syndrome (ORPHA:656, occasional)
- NUP85 (nucleoporin 85): Hereditary steroid-resistant nephrotic syndrome (ORPHA:656, occasional)
- COQ8B (coenzyme Q8B): Hereditary steroid-resistant nephrotic syndrome (ORPHA:656, occasional)
- MYO1E (myosin IE): Hereditary steroid-resistant nephrotic syndrome (ORPHA:656, occasional)
- NUP37 (nucleoporin 37): Hereditary steroid-resistant nephrotic syndrome (ORPHA:656, occasional)
- APOL1 (apolipoprotein L1): Hereditary steroid-resistant nephrotic syndrome (ORPHA:656, occasional)
- ANLN (anillin, actin binding protein): Hereditary steroid-resistant nephrotic syndrome (ORPHA:656, occasional)
- WT1 (WT1 transcription factor): Hereditary steroid-resistant nephrotic syndrome (ORPHA:656, occasional)
- PLCE1 (phospholipase C epsilon 1): Hereditary steroid-resistant nephrotic syndrome (ORPHA:656, occasional)
- EMP2 (epithelial membrane protein 2): nephrotic syndrome, type 10 (OMIM:615861, 1/1); Hereditary steroid-resistant nephrotic syndrome (ORPHA:656, occasional)
- INF2 (inverted formin 2): Hereditary steroid-resistant nephrotic syndrome (ORPHA:656, occasional)
- ARHGAP24 (Rho GTPase activating protein 24): Hereditary steroid-resistant nephrotic syndrome (ORPHA:656, occasional)
- LAMA5 (laminin subunit alpha 5): Hereditary steroid-resistant nephrotic syndrome (ORPHA:656, occasional)
- CRB2 (crumbs cell polarity complex component 2): Hereditary steroid-resistant nephrotic syndrome (ORPHA:656, occasional)
- DAAM2 (dishevelled associated activator of morphogenesis 2): Hereditary steroid-resistant nephrotic syndrome (ORPHA:656, occasional)
- ARHGDIA (Rho GDP dissociation inhibitor alpha): Hereditary steroid-resistant nephrotic syndrome (ORPHA:656, occasional)
- NUP160 (nucleoporin 160): Hereditary steroid-resistant nephrotic syndrome (ORPHA:656, occasional)
- NUP107 (nucleoporin 107): nephrotic syndrome, type 11 (OMIM:616730); Galloway-Mowat syndrome 7 (OMIM:618348, 1/5); Hereditary steroid-resistant nephrotic syndrome (ORPHA:656, occasional)
